Gene set: SW1088
Species: Homo sapiens
Database: Harmonizome dataset GDSC Cell Line Gene Expression Profiles
Set type: cell line
Association: gene-cell line associations by differential expression of gene across cell lines
Measurement: gene expression by microarray

High expression (69):
- GGT5 (gamma-glutamyltransferase 5)
- SLC14A1 (solute carrier family 14 member 1 (Kidd blood group))
- PAMR1 (peptidase domain containing associated with muscle regeneration 1)
- EMID1 (EMI domain containing 1)
- ENG (endoglin)
- PODNL1 (podocan like 1)
- FMO2 (flavin containing dimethylaniline monoxygenase 2)
- MYH11 (myosin heavy chain 11)
- ITGA8 (integrin subunit alpha 8)
- FMO3 (flavin containing dimethylaniline monoxygenase 3)
- FOXF1 (forkhead box F1)
- POM121L9P (POM121 transmembrane nucleoporin like 9, pseudogene)
- PDGFRB (platelet derived growth factor receptor beta)
- ABLIM3 (actin binding LIM protein family member 3)
- LBP (lipopolysaccharide binding protein)
- SCARA3 (scavenger receptor class A member 3)
- CABIN1 (calcineurin binding protein 1)
- HIP1 (huntingtin interacting protein 1)
- THY1 (Thy-1 cell surface antigen)
- LMOD1 (leiomodin 1)
- YKT6 (YKT6 vesicular SNARE protein)
- TNS2 (tensin 2)
- MEPE (matrix extracellular phosphoglycoprotein)
- GNA12 (G protein subunit alpha 12)
- TBXAS1 (thromboxane A synthase 1)
- OLFML2B (olfactomedin like 2B)
- PLPP1 (phospholipid phosphatase 1)
- PKDREJ (polycystin family receptor for egg jelly)
- SMTN (smoothelin)
- WFDC1 (WAP four-disulfide core domain 1)
- CXCL14 (C-X-C motif chemokine ligand 14)
- MOCS2 (molybdenum cofactor synthesis 2)
- PTCH1 (patched 1)
- MAP7D1 (MAP7 domain containing 1)
- ILK (integrin linked kinase)
- ARHGAP24 (Rho GTPase activating protein 24)
- BCL7B (BAF chromatin remodeling complex subunit BCL7B)
- MMP11 (matrix metallopeptidase 11)
- LZTR1 (leucine zipper like post translational regulator 1)
- SLC6A5 (solute carrier family 6 member 5)
- ZNHIT1 (zinc finger HIT-type containing 1)
- CHI3L1 (chitinase 3 like 1)
- CLEC3B (C-type lectin domain family 3 member B)
- COL10A1 (collagen type X alpha 1 chain)
- PCOLCE (procollagen C-endopeptidase enhancer)
- VCL (vinculin)
- CCDC102B (coiled-coil domain containing 102B)
- SIGLEC15 (sialic acid binding Ig like lectin 15)
- ACOX3 (acyl-CoA oxidase 3, pristanoyl)
- VPS16 (VPS16 core subunit of CORVET and HOPS complexes)
- EFCC1 (EF-hand and coiled-coil domain containing 1)
- NHERF2 (NHERF family PDZ scaffold protein 2)
- SYNPO (synaptopodin)
- MYLK (myosin light chain kinase)
- CNTNAP3B (contactin associated protein family member 3B)
- ANXA6 (annexin A6)
- IL1R1 (interleukin 1 receptor type 1)
- UBTD1 (ubiquitin domain containing 1)
- C2 (complement C2)
- SFRP4 (secreted frizzled related protein 4)
- GCK (glucokinase)
- HARS1 (histidyl-tRNA synthetase 1)
- GBP1 (guanylate binding protein 1)
- POFUT1 (protein O-fucosyltransferase 1)
- COL15A1 (collagen type XV alpha 1 chain)
- ACTG2 (actin gamma 2, smooth muscle)
- KIF3B (kinesin family member 3B)
- IDO1 (indoleamine 2,3-dioxygenase 1)
- MAN1C1 (mannosidase alpha class 1C member 1)

Low expression (128):
- LIPA (lipase A, lysosomal acid type)
- DUS1L (dihydrouridine synthase 1 like)
- RGS10 (regulator of G protein signaling 10)
- RAG1 (recombination activating 1)
- RAPGEF5 (Rap guanine nucleotide exchange factor 5)
- CALCB (calcitonin related polypeptide beta)
- OPRM1 (opioid receptor mu 1)
- NUP50 (nucleoporin 50)
- IFT74 (intraflagellar transport 74)
- AJAP1 (adherens junctions associated protein 1)
- AFG2B (AAA ATPase AFG2B)
- ATF7IP2 (activating transcription factor 7 interacting protein 2)
- SLC37A4 (solute carrier family 37 member 4)
- MUC3B (mucin 3B, cell surface associated)
- MADCAM1 (mucosal vascular addressin cell adhesion molecule 1)
- CHD7 (chromodomain helicase DNA binding protein 7)
- CDKN2D (cyclin dependent kinase inhibitor 2D)
- PMAIP1 (phorbol-12-myristate-13-acetate-induced protein 1)
- FAS (Fas cell surface death receptor)
- RPH3AL (rabphilin 3A like (without C2 domains))
- SLC25A23 (solute carrier family 25 member 23)
- TNFSF18 (TNF superfamily member 18)
- DDX31 (DEAD-box helicase 31)
- ATF6B (activating transcription factor 6 beta)
- POLR1D (RNA polymerase I and III subunit D)
- FZD6 (frizzled class receptor 6)
- EFL1 (elongation factor like GTPase 1)
- MDM4 (MDM4 regulator of p53)
- RPL4 (ribosomal protein L4)
- PSTPIP2 (proline-serine-threonine phosphatase interacting protein 2)
- IER3 (immediate early response 3)
- FN3K (fructosamine 3 kinase)
- PDIA2 (protein disulfide isomerase family A member 2)
- BMP8B (bone morphogenetic protein 8b)
- ACTA2 (actin alpha 2, smooth muscle)
- DPP6 (dipeptidyl peptidase like 6)
- ST3GAL6 (ST3 beta-galactoside alpha-2,3-sialyltransferase 6)
- HTR4 (5-hydroxytryptamine receptor 4)
- ZBTB14 (zinc finger and BTB domain containing 14)
- TAF6L (TATA-box binding protein associated factor 6 like)
- RPLP1 (ribosomal protein lateral stalk subunit P1)
- MAK (male germ cell associated kinase)
- OR10H3 (olfactory receptor family 10 subfamily H member 3)
- ADRA1A (adrenoceptor alpha 1A)
- DUSP26 (dual specificity phosphatase 26)
- VIPR2 (vasoactive intestinal peptide receptor 2)
- RPS6KA1 (ribosomal protein S6 kinase A1)
- MRPL9 (mitochondrial ribosomal protein L9)
- ABCA12 (ATP binding cassette subfamily A member 12)
- ARHGAP45 (Rho GTPase activating protein 45)
- DCLRE1A (DNA cross-link repair 1A)
- ARIH1 (ariadne RBR E3 ubiquitin protein ligase 1)
- ZNF155 (zinc finger protein 155)
- TESPA1 (thymocyte expressed, positive selection associated 1)
- RAB11A (RAB11A, member RAS oncogene family)
- VRK2 (VRK serine/threonine kinase 2)
- POU2F3 (POU class 2 homeobox 3)
- PLAAT1 (phospholipase A and acyltransferase 1)
- CYP2A6 (cytochrome P450 family 2 subfamily A member 6)
- PTEN (phosphatase and tensin homolog)
- ATP5MC3 (ATP synthase membrane subunit c locus 3)
- PTK2B (protein tyrosine kinase 2 beta)
- SEC14L5 (SEC14 like lipid binding 5)
- RPS19 (ribosomal protein S19)
- INSL5 (insulin like 5)
- GPHN (gephyrin)
- COPG2IT1 (COPG2 imprinted transcript 1)
- PTER (phosphotriesterase related)
- PRKAB1 (protein kinase AMP-activated non-catalytic subunit beta 1)
- SLC16A5 (solute carrier family 16 member 5)
- FGFBP1 (fibroblast growth factor binding protein 1)
- COX5A (cytochrome c oxidase subunit 5A)
- HRK (harakiri, BCL2 interacting protein)
- TTTY2 (testis expressed transcript, Y-linked 2)
- CASZ1 (castor zinc finger 1)
- ENPP4 (ectonucleotide pyrophosphatase/phosphodiesterase 4)
- SP4 (Sp4 transcription factor)
- SIRT5 (sirtuin 5)
- DNAJA4 (DnaJ heat shock protein family (Hsp40) member A4)
- COPZ1 (coat protein complex I subunit zeta 1)
- EPS8L2 (EPS8 signaling adaptor L2)
- KEL (Kell metallo-endopeptidase (Kell blood group))
- PAX2 (paired box 2)
- RPP38 (ribonuclease P/MRP subunit p38)
- ELAPOR1 (endosome-lysosome associated apoptosis and autophagy regulator 1)
- XIST (X inactive specific transcript)
- BRWD1 (bromodomain and WD repeat domain containing 1)
- EFNA2 (ephrin A2)
- COG2 (component of oligomeric golgi complex 2)
- RPL7 (ribosomal protein L7)
- OXCT2 (3-oxoacid CoA-transferase 2)
- LOC390998
- TULP1 (TUB like protein 1)
- PGGT1B (protein geranylgeranyltransferase type I subunit beta)
- RLBP1 (retinaldehyde binding protein 1)
- NDC1 (NDC1 transmembrane nucleoporin)
- PRKY (protein kinase Y-linked (pseudogene))
- RPL35A (ribosomal protein L35a)
- EFNA3 (ephrin A3)
- SLC38A3 (solute carrier family 38 member 3)
- RPL9 (ribosomal protein L9)
- ZFAND1 (zinc finger AN1-type containing 1)
- TKFC (triokinase and FMN cyclase)
- APOBEC2 (apolipoprotein B mRNA editing enzyme catalytic subunit 2)
- FPR3 (formyl peptide receptor 3)
- RPL30 (ribosomal protein L30)
- RPL10A (ribosomal protein L10a)
- TRAF6 (TNF receptor associated factor 6)
- TRPV4 (transient receptor potential cation channel subfamily V member 4)
- LGALS4 (galectin 4)
- SLC22A14 (solute carrier family 22 member 14)
- MPL (MPL proto-oncogene, thrombopoietin receptor)
- ELF3 (E74 like ETS transcription factor 3)
- ANP32A (acidic nuclear phosphoprotein 32 family member A)
- ZBTB7B (zinc finger and BTB domain containing 7B)
- RPS27 (ribosomal protein S27)
- RFPL3 (ret finger protein like 3)
- COMMD1 (copper metabolism domain containing 1)
- RPS17 (ribosomal protein S17)
- RBMXL2 (RBMX like 2)
- RPS13 (ribosomal protein S13)
- OMD (osteomodulin)
- PPP1R14D (protein phosphatase 1 regulatory inhibitor subunit 14D)
- FGF12 (fibroblast growth factor 12)
- RPS6 (ribosomal protein S6)
- NGDN (neuroguidin)
- EIF3H (eukaryotic translation initiation factor 3 subunit H)
- ZBED4 (zinc finger BED-type containing 4)
